Gene list: TG(16:1(9Z)/18:1(9Z)/20:2n6)
Species: Homo sapiens
Database: Harmonizome dataset HMDB Metabolites of Enzymes
Link: http://www.hmdb.ca/metabolites/HMDB48642
Set type: metabolite
Association: protein-metabolite associations by manual literature curation
Measurement: association by literature curation

Genes (34):
APOA1, APOA4, APOA5, APOB, APOC3, APOE, CD36, CEL, CES1, CETP, CPT1A, CPT1B, CPT2, DGAT1, DGAT2, LIPA, LIPC, LIPE, LIPF, LIPG, LPL, MGLL, MOGAT1, MOGAT2, MOGAT3,
MTTP, P4HB, PLB1, PNLIP, PNLIPRP1, PNLIPRP2, PNPLA3, PNPLA4, SLC27A1
